Organism: Rattus norvegicus
Source: Rat Genome Database disease ontology annotations
Evidence codes: ISO sequence orthology

Genes annotated directly (1):
- Fbln5 (fibulin 5): ISO from CTD; ISO from OMIM; ISO from ClinVar PMID:15269314

Disease: age related macular degeneration 3
Identifier: DOID:9007916
Synonyms: ARMD3
Parent terms: is a age related macular degeneration
